Gene list: HLA-DRA
Species: Homo sapiens
Database: Harmonizome dataset Pathway Commons Protein-Protein Interactions
Description: major histocompatibility complex, class II, DR alpha. HLA-DRA is one of the HLA class II alpha chain paralogues. This class II molecule is a heterodimer consisting of an alpha and a beta chain, both anchored in the membrane. It plays a central role in the immune system by presenting peptides derived from extracellular proteins. Class II molecules are expressed in antigen presenting cells (APC: B lymphocytes, dendritic cells, macrophages). The alpha chain is approximately 33-35 kDa and its gene contains 5 exons. Exon 1 encodes the leader peptide, exons 2 and 3 encode the two extracellular domains, and exon 4 encodes the transmembrane domain and the cytoplasmic tail. DRA does not have polymorphisms in the peptide binding part and acts as the sole alpha chain for DRB1, DRB3, DRB4 and DRB5. [provided by RefSeq, Jul 2008] (NCBI Entrez Gene Database, 3122)
Link: http://www.ncbi.nlm.nih.gov/gene/3122
Set type: interacting protein
Association: protein-protein associations from low-throughput or high-throughput protein-protein interaction data
Measurement: association by data aggregation

Genes (131):
PRKCD KLC4 LAT HSP90AA1 MBP CTSA RASGRP2 LGMN CBL PKM DYNLL2 ANXA11 PRPF40B HSP90AB1 KIF5A RGS1 PTPRC GNAZ MAPK3 ACTR1B PTK2B HLA-DRB1 PTPN11 DYNC1I2 HSPA8
RAB7A CTSS HLA-DRB5 ACTR1A DYNC2H1 KIF3A PDCD1 GNAO1 CSK CD1D DNM2 GNAI3 PTK2 KIF5B SHC1 KIF3C UBC CAMK2A KLC1 PRKCA GRAP2 MS4A1 KIF15 KIF4B SPHK1
CTSK CTSH KIF3B KIF2C CD3G DNM3 CD3D KLC2 PDIA4 PRKCB YWHAE FKBP1A CD28 CTSO CD86 PSMC5 ATP1B1 DYNC1H1 HSP90B1 CD3E NOS3 KIF11 HLA-DMB SPTBN2 LCK
CD74 LCP2 CD82 PRKCQ KIF20A MAPK1 DYNC1LI2 CALM1 PPP3CB ZAP70 CD63 PTPN6 MAP4K1 GNB1 FYB1 KIF22 PDCD1LG2 KIFAP3 RACGAP1 RILP CENPE ITK CTSF HLA-DMA CTSC
CD38 CTSE KLC3 KIF4A NFATC3 KIF18A KIF23 CTSD KIF2B PRKCG VAV1 GNG2 DYNC1I1 GNAI1 CSNK1A1 KIF26A CTSB DYNC2LI1 CD274 KIF2A NFATC2 CD80 DYNLL1 PLCG1 CD247
DNM1 PAG1 DBNL MARCHF1 OSBPL1A GNAI2
